GO term: regulation of fever generation
Species: Canis lupus familiaris
Database: Gene Ontology annotations
Description: Any process that modulates the rate or extent of fever generation.
Identifier: GO:0031620
Synonyms: regulation of pyrexia
Parent terms: is a regulation of acute inflammatory response; is a regulation of heat generation
Regulates: regulates fever generation
Child terms with annotated genes: positive regulation of fever generation (2)
Aspect: biological process
Evidence codes: IEA electronic annotation

Genes annotated directly (1):
- PTGES (prostaglandin E synthase): involved in, IEA

Further genes annotated to more specific terms (2):
TNFRSF11A, TNF
